Gene list: ing2
Organism: Homo sapiens
Source: Harmonizome dataset GeneRIF Biological Term Annotations
Set type: biological term
Association: gene-biological term associations from literature-supported statements describing functions of genes
Measurement: association by literature curation
inhibitor of growth family, member 2. This gene is a member of the inhibitor of growth (ING) family. Members of the ING family associate with and modulate the activity of histone acetyltransferase (HAT) and histone deacetylase (HDAC) complexes and function in DNA repair and apoptosis. Alternative splicing results in multiple transcript variants. [provided by RefSeq, May 2014] (NCBI Entrez Gene Database, 3622)

Genes (7):
- MIR34C (microRNA 34c)
- MIR34B (microRNA 34b)
- SIN3A (SIN3 transcription regulator family member A)
- CDKN1A (cyclin dependent kinase inhibitor 1A)
- MIR34A (microRNA 34a)
- ING2 (inhibitor of growth family member 2)
- TP53 (tumor protein p53)
